# acquired metabolic disease

Organism: Homo sapiens
Source: Alliance of Genome Resources disease annotations
Further genes annotated only to more specific terms: 976
Evidence codes: IEA electronic annotation

A disease of metabolism that has material basis in enzyme deficiency or accumulation of enzymes or toxins which interfere with normal function due to an endocrine organ disease, organ malfunction, inadequate intake, dietary deficiency, or malabsorption.

Associated genes (9):
- AGTRAP (angiotensin II receptor associated protein): implicated via orthology, IEA based on Agtrap (Mmu)
- IGF2BP1 (insulin like growth factor 2 mRNA binding protein 1): implicated via orthology, IEA based on Imp (Dme)
- IGF2BP2 (insulin like growth factor 2 mRNA binding protein 2): implicated via orthology, IEA based on Imp (Dme)
- IGF2BP3 (insulin like growth factor 2 mRNA binding protein 3): implicated via orthology, IEA based on Imp (Dme)
- ISYNA1 (inositol-3-phosphate synthase 1): implicated via orthology, IEA based on Inos (Dme)
- PNPLA1 (patatin like domain 1, omega-hydroxyceramide transacylase): implicated via orthology, IEA based on bmm (Dme)
- PNPLA2 (patatin like domain 2, triacylglycerol lipase): implicated via orthology, IEA based on bmm (Dme)
- PNPLA3 (patatin like domain 3, 1-acylglycerol-3-phosphate O-acyltransferase): implicated via orthology, IEA based on bmm (Dme)
- PNPLA5 (patatin like domain 5, triacylglycerol lipase): implicated via orthology, IEA based on bmm (Dme)

Identifier: DOID:0060158
Parent terms: is a disease of metabolism
Child terms with annotated genes: mineral metabolism disease (183); metabolic acidosis (28); hyperprolactinemia (12); hyperuricemia (19); nutrition disease (661); Reperfusion Injury (230); carotenemia (1)
